Organism: Drosophila melanogaster
Source: Alliance of Genome Resources curated wild-type expression

Genes expressed here (3):
- HisCl1 (Histamine-gated chloride channel subunit 1): (adult stage, RNA in situ) PMID:30651542; (adult stage, in situ reporter) PMID:30651542
- oc (ocelliless): (adult stage, immunohistochemistry) PMID:18241855
- Pph13 (PvuII-PstI homology 13): (adult stage, immunohistochemistry) PMID:24385925

Structure: eyelet
Cluster of four extra-retinal Rh6-expressing, green-light sensitive photoreceptor cells located between the eye and the optic lobe (Jean-Guillaume and Kumar, 2022). It is found beneath the basement membrane, at the posterior margin of the compound eye, near to the equator. There is one of these on each side (Jean-Guillaume and Kumar, 2022). It is derived from the Rh5-expressing cells of the larval Bolwig organ, which switch their rhodopsin expression during pupal development (Jean-Guillaume and Kumar, 2022). It participates in entrainment of the molecular clock (Jean-Guillaume and Kumar, 2022).
Identifier: FBbt:00005739
Synonyms: H-B eyelet; Hofbauer-Buchner eyelet
Parent terms: is a photoreceptor; is a internal sensillum; is a adult head sensillum; is a anterior ectoderm derivative
